# BL866 (PXN)

Organism: Homo sapiens
Source: Harmonizome dataset NURSA Protein Complexes
Set type: protein complex
Association: protein-protein complex associations by identification of protein in complex recovered using IP-MS
Measurement: protein complex by immuno-precipitation followed by mass spectrometry

Genes (58):
ACTG1, ACTG2, ARHGEF2, ARHGEF6, ARHGEF7, BMPER, CCAR2, CDCA5, CEP44, CPD, CSTF2T, DAAM1, DAW1, EEF1A1, EEF1A2, EEF1D, EPRS1, FHL3, FHOD1, FNBP4, GBE1, GEMIN5, GIT1, GIT2, HECTD3,
HNRNPU, HSP90AB1, HSPA1B, HSPA2, HSPA5, HSPA6, HSPA8, LSM14A, MLKL, NUCLEOLIN, PAK1, PAK2, PCBP3, PDP1, PLOD3, PRCC, PRMT1, PTPN12, PXN, SCRIB, SF3B2, SPACA7, TBR1, TCOF1, TRIM33,
TUBA1C, TUBA3E, TUBA4A, TUBB, TUBB2A, TUBB4B, TUBB6, WARS1
